Structure: metathoracic leg disc
Species: Drosophila melanogaster
Database: Alliance of Genome Resources curated wild-type expression
Description: Imaginal disc of the ventral metathoracic segment. Precursor of structures of the adult ventral metathorax including the metathoracic (3rd) leg.
Identifier: FBbt:00001783
Synonyms: 3rd leg disc; T3 leg disc; ventral metathoracic disc
Parent terms: is a leg disc; part of larval metathoracic segment
Child terms with annotated genes: presumptive metathorax structures from metathoracic leg disc (2)

Genes expressed here (12):
- esg (escargot): (embryonic stage 16, northern) PMID:1571289
- heca (headcase): (embryonic stage 15, in situ reporter) PMID:8575315; (embryonic stage 13, in situ reporter) PMID:8575315; 3 more
- dsx (doublesex): (wandering third instar larval stage, in situ reporter) PMID:20454565
- Ubx (Ultrabithorax): (third instar larval stage, immunohistochemistry) PMID:18586088; (third instar larval stage, immunohistochemistry) PMID:16971094; 2 more
- ss (spineless): (third instar larval stage, immunohistochemistry) PMID:18586088; (pupal stage, immunohistochemistry) PMID:18586088
- Met (Methoprene-tolerant): (wandering third instar larval stage, in situ reporter) PMID:28522854
- betaTub60D (beta-Tubulin at 60D): (prepupal stage, RNA in situ) PMID:2492243
- pros (prospero): (prepupal stage P3, in situ reporter) PMID:10777805; (prepupal stage P2, in situ reporter) PMID:10777805; 1 more
- Tap42 (Two A-associated protein of 42kDa): (third instar larval stage, immunohistochemistry) PMID:22701670
- al (aristaless): (third instar larval stage, immunohistochemistry) PMID:18586088; (pupal stage, immunohistochemistry) PMID:18586088
- grn (grain): (wandering third instar larval stage, RNA in situ) PMID:11044401
- Antp (Antennapedia): (larval stage, northern) PMID:2879222; (third instar larval stage, immunohistochemistry) PMID:16453732

Further genes annotated to more specific terms (2):
bab1, phtm
